Caffeine
Homo sapiens, Harmonizome dataset CTD Gene-Chemical Interactions

A trimethylxanthine in which the three methyl groups are located at positions 1, 3, and 7. A purine alkaloid that occurs naturally in tea and coffee. (Chemical Entities of Biological Interest Ontology, CHEBI_27732)

Link: http://ctdbase.org/detail.go?type=chem&acc=D002110
Set type: chemical
Association: gene-chemical associations by manual literature curation
Measurement: association by literature curation

Genes (117):
ADORA1, ADORA2A, AKT1, APOA1, APOA2, APOB, APOC1, APOC2, APOC3, ATG7, ATM, ATP2A2, ATR, BAX, BBC3, BID, BUB1, CAPN1, CASP2, CASP3, CASP9, CAT, CCNB1, CCND1, CDC25C,
CDK1, CDK2, CDK4, CDKN1A, CHEK1, CHEK2, CTNNB1, CTSB, CYCS, CYP1A1, CYP1A2, CYP1B1, CYP2A6, CYP2C9, CYP2D6, CYP2E1, CYP3A4, DRD2, EDN1, EIF4EBP1, GAST, GFAP, GH1, GNAI1, GNAI2,
GNAL, GNAQ, GNAS, GPT, GRM1, GSK3B, H2AX, HELLS, HOMER1, HSD11B2, IGF1, IGF1R, IL33R, INS, ITGAM, JUN, MAPK1, MAPK3, MCM3, MEF2A, MEF2C, MICA, MTOR, NAT2, NFKB1,
NISCH, NOS2, NR5A1, ORM1, ORM2, PAK2, PARP1, PFKM, PHEX, PKD1, PLCB1, POMC, PRKDC, PTGS2, RAD51AP1, RB1, RELA, REN, RPS6, RPS6KB1, RRM2, RYR1, RYR2, SLC16A1, SLC1A1,
SLC2A1, SLC2A3, SLC6A3, SOD2, SQSTM1, STAR, STMN1, TDO2, TH, TNF, TP53, TRPC3, ULBP2, ULBP3, VEGFA, XDH, YWHAQ
